Relations of Homo sapiens MCL1 in curated interaction databases, through Pathway Commons

MCL1 interacts with ACTB (IntAct) [PMID 19683529]; ADAM32 (BioGRID) [PMID 33961781]; AGO2 (BioGRID) [PMID 19167051]; APEX1 (BioGRID) [PMID 20829524]; ARG1 (IntAct/BioGRID) [PMID 28514442]; ASPRV1 (IntAct/BioGRID) [PMID 26186194, 28514442]; ATF2 (BIND) [PMID 15546613]; ATG12 (BioGRID) [PMID 22152474]; ATG2A (IntAct) [PMID 31412244]; ATPAF1 (IntAct) [PMID 19968986]; BAD (BioGRID) [PMID 11483855, 15694340]; BAG3 (BioGRID) [PMID 23341456]; BAG4 (BioGRID) [PMID 23341456]; BAG6 (BioGRID) [PMID 31536960]; BAK1 (IntAct/DIP/BioGRID) [PMID 10837489, 15077116, 15637055, 15694340, 15901672, 17097560 and 20 more]; BAX (IntAct/DIP/BioGRID/HPRD) [PMID 10837489, 17525735, 18981409, 19148187, 19968986, 21199865 and 7 more]; BBC3 (BIND/IntAct/BioGRID/HPRD) [PMID 15694340, 15721256, 16007132, 16697956, 21613222, 21730980 and 6 more]; BCL2 (IntAct/DIP) [PMID 7937747, 21139567]; BCL2L1 (IntAct/DIP/BioGRID) [PMID 7937747, 10837489, 26344567]; BCL2L11 (BIND/IntAct/BioGRID/HPRD) [PMID 9731710, 10837489, 15694340, 15721256, 15989957, 16213503 and 25 more]; BECN1 (IntAct/BioGRID) [PMID 21139567, 22219388]; BID (IntAct/DIP/BioGRID/HPRD) [PMID 15637055, 15694340, 16697956, 19074266, 21613222, 27159560 and 1 more]; BIK (IntAct/BioGRID/HPRD) [PMID 15694340, 16697956, 21613222]; BMF (BIND/IntAct/BioGRID/HPRD) [PMID 11546872, 15694340, 15721256, 16697956, 32296183]; BOK (BioGRID/HPRD) [PMID 9356461].
MCL1 interacts with BTRC (BioGRID) [PMID 17387146, 19150432]; C5AR2 (IntAct/BioGRID) [PMID 28514442, 33961781]; CALR (IntAct) [PMID 21139567]; CASP3 (BioGRID/HPRD) [PMID 15637055]; CAV1 (IntAct/BioGRID) [PMID 22277751]; CDC20 (BioGRID) [PMID 32932732]; CDC25B (BIND) [PMID 15721256]; CDK1 (BioGRID) [PMID 15554878]; CDK2 (BioGRID) [PMID 27166195]; CFTR (IntAct) [PMID 36012204]; CHRM4 (IntAct/BioGRID) [PMID 28298427]; CIT (BioGRID) [PMID 31586073]; COX4I1 (IntAct) [PMID 19683529]; CPT2 (IntAct/BioGRID) [PMID 26186194, 28514442]; CUL1 (BioGRID) [PMID 28522751, 28776569]; DAD1 (BioGRID/HPRD) [PMID 10965038]; DBI (BioGRID) [PMID 31536960]; DIABLO (IntAct) [PMID 20627101]; DUSP22 (BioGRID) [PMID 27432908]; DYNLL1 (BioGRID) [PMID 33961781]; DYNLL2 (BioGRID) [PMID 33961781]; E2F1 (BIND) [PMID 11799066, 11799067, 15706352, 15731768]; E2F2 (BIND) [PMID 15706352]; E2F3 (BIND) [PMID 15706352]; E2F4 (BIND) [PMID 11799066, 11799067, 15525513, 15706352, 15782160, 15861133].
MCL1 interacts with ECM1 (IntAct/BioGRID) [PMID 26186194, 28514442]; EDEM1 (BioGRID) [PMID 32423001]; EDEM2 (IntAct/BioGRID) [PMID 28514442, 33961781]; EDNRA (IntAct/BioGRID) [PMID 26186194, 28514442, 33961781]; EGLN3 (BioGRID) [PMID 26972000]; EGR2 (BIND) [PMID 11909874]; EGR3 (BIND) [PMID 11909874]; EP300 (BioGRID) [PMID 20829524, 34758305]; ERBB2 (BioGRID) [PMID 26921175]; FBXO4 (BioGRID) [PMID 28776569]; FBXW11 (BioGRID) [PMID 17387146]; FBXW7 (BioGRID) [PMID 22608923, 28202514, 28522751, 28619760, 32081857, 32276600 and 4 more]; FLG (BioGRID) [PMID 26186194, 33961781]; FOXM1 (BIND) [PMID 15654331]; FZR1 (BioGRID) [PMID 33306668]; GAPDH (IntAct) [PMID 19683529]; GBP5 (BioGRID) [PMID 33961781]; GSK3A (BioGRID/HPRD) [PMID 16543145, 17387146]; GSK3B (BioGRID/HPRD) [PMID 16543145, 17387146]; H1-1 (BioGRID) [PMID 15554878]; HIF1A (BioGRID) [PMID 20829524]; HRAS (IntAct/BioGRID) [PMID 30194290]; HRK (IntAct/BioGRID) [PMID 15031724, 15694340]; HSPA1A (BioGRID) [PMID 23341456]; HSPA1B (BioGRID) [PMID 23341456].
MCL1 interacts with HSPA4 (BioGRID) [PMID 19148187, 21298030]; HSPA7 (BioGRID) [PMID 23341456]; HSPA8 (BioGRID) [PMID 19148187]; HSPA9 (IntAct) [PMID 21139567]; HSPD1 (IntAct) [PMID 20627101]; HUWE1 (BIND/IntAct/DIP/BioGRID/HPRD) [PMID 15989957, 16213503, 19148187, 20007713, 20023629, 21298030 and 14 more]; IER3 (BIND/IntAct) [PMID 15451437]; JARID2 (BIND) [PMID 15542826]; JUN (BIND) [PMID 15546613]; KAT2B (BioGRID) [PMID 34758305]; KCNF1 (IntAct/BioGRID) [PMID 32296183]; KCNK3 (IntAct) [PMID 36012204]; KDM5A (BIND) [PMID 15949438]; KRAS (IntAct/BioGRID) [PMID 30194290]; LYN (BioGRID) [PMID 23503679]; MAGEA8 (BioGRID) [PMID 33961781]; MAPK1 (BioGRID/HPRD) [PMID 15241487, 17387146]; MAPK10 (BioGRID) [PMID 17670986]; MBD1 (BIND) [PMID 14633992]; MECP2 (BIND) [PMID 14633992]; MED6 (BIND) [PMID 15808511]; MLLT11 (BioGRID) [PMID 31536960]; MT-CO1 (IntAct) [PMID 20627101]; NIPAL1 (BioGRID) [PMID 33961781]; NRAS (IntAct/BioGRID) [PMID 30194290].
MCL1 interacts with NSFL1C (BioGRID) [PMID 31536960]; NXF1 (BioGRID) [PMID 22658674]; OTUD1 (BioGRID) [PMID 31467488]; PARP1 (BIND) [PMID 15808511]; PCNA (IntAct/BioGRID) [PMID 10978339, 15554878, 26030842]; PEBP1 (BioGRID) [PMID 31536960]; PIN1 (BioGRID) [PMID 17670986]; PINK1 (BioGRID) [PMID 24999239]; PMAIP1 (IntAct/BioGRID/HPRD) [PMID 15694340, 15721256, 15901672, 16697956, 19148187, 20085765 and 16 more]; POLR2A (BIND) [PMID 15899964]; PRKAA1 (IntAct/BioGRID) [PMID 26186194, 28514442, 33961781]; PRKAB1 (IntAct/BioGRID) [PMID 26186194, 28514442, 33961781]; PRKAB2 (IntAct/BioGRID) [PMID 26186194, 28514442, 33961781]; PRKAG1 (BioGRID) [PMID 26186194, 33961781]; PRKN (BioGRID) [PMID 24999239]; RANBP6 (IntAct/BioGRID) [PMID 28514442, 33961781]; RB1 (BIND) [PMID 15949438]; RBL2 (BIND) [PMID 15525513, 15861133]; RBM10 (BioGRID) [PMID 31536960]; RHOBTB1 (BIND) [PMID 15949438]; RIGI (BioGRID) [PMID 32513696]; RPS27A (DIP) [PMID 20023629]; RTL10 (IntAct) [PMID 23055042]; SEPTIN9 (IntAct/BioGRID) [PMID 30021884]; SERPINB7 (IntAct/BioGRID) [PMID 26186194, 28514442].
MCL1 interacts with SERPINH1 (BioGRID) [PMID 34758305]; SIRT1 (BioGRID) [PMID 34758305]; SIRT2 (BioGRID) [PMID 34758305]; SIRT3 (BioGRID) [PMID 34758305]; SKP1 (BioGRID) [PMID 28522751, 28776569]; SLC5A6 (BioGRID) [PMID 33961781]; SMARCA4 (BIND) [PMID 15780937]; SQSTM1 (BioGRID) [PMID 32585451]; STARD9 (IntAct/BioGRID) [PMID 26186194, 28514442, 33961781]; STX8 (IntAct/BioGRID) [PMID 32296183]; TAF1 (BIND) [PMID 12808131, 15899964, 15988478]; THRA (BIND) [PMID 15808511]; TMPRSS5 (BioGRID) [PMID 33961781]; TNKS (BioGRID/HPRD) [PMID 12475993]; TNKS2 (IntAct) [PMID 22153077]; TP53 (BioGRID) [PMID 24491548, 27818144]; TPT1 (BioGRID/HPRD) [PMID 11598139, 15870695]; TRAF6 (BioGRID) [PMID 25340740]; TRIM11 (IntAct/BioGRID) [PMID 26186194, 28514442, 32504673, 33961781]; TRIM67 (BioGRID) [PMID 36215168]; TXLNG (BioGRID) [PMID 31536960]; UBA52 (DIP) [PMID 20023629]; UBB (DIP) [PMID 20023629]; UBC (IntAct/DIP) [PMID 20023629]; UBXN6 (BioGRID) [PMID 27913212].
MCL1 interacts with UHRF2 (IntAct/BioGRID) [PMID 21952639]; UNK (BioGRID) [PMID 25737280]; USP13 (BioGRID) [PMID 29335437, 33627786, 34758305]; USP17L2 (BioGRID) [PMID 30718431, 34758305]; USP9X (IntAct/DIP/BioGRID) [PMID 20023629, 21566062, 21907705, 23097624, 23171055, 34079080 and 2 more]; VCPIP1 (BioGRID) [PMID 33961781]; VDAC1 (BioGRID/HPRD) [PMID 15637055]; YBEY (BioGRID) [PMID 33961781]; ZAR1L (BioGRID) [PMID 33961781]; ZBTB33 (BIND) [PMID 15543138].
MCL1 is in a complex with BAK1 (CORUM) [PMID 15077116]; BCL2L11 (IntAct) [PMID 14681455, 18209102, 20066663]; PMAIP1 (IntAct) [PMID 14634621, 14681455, 25618543].